negative regulation of glycogen catabolic process (GO:0045818)
Mus musculus, miEAA, GO Annotations indirect mature

microRNAs (12):
mmu-miR-1187, mmu-miR-1198-5p, mmu-miR-1897-5p, mmu-miR-466a-5p, mmu-miR-466d-5p, mmu-miR-466e-5p, mmu-miR-466i-5p, mmu-miR-466k, mmu-miR-466l-5p, mmu-miR-466p-5p, mmu-miR-511-3p, mmu-miR-96-3p
